# Retinol metabolism

Organism: Mus musculus
Source: miEAA, miRPathDB WikiPathways mature

microRNAs (5):
- mmu-miR-653-5p
- mmu-miR-343
- mmu-miR-29a-3p
- mmu-miR-1938
- mmu-miR-467b-5p
